PPARD (peroxisome proliferator activated receptor delta)
Homo sapiens, ChEA3 tissue library, osteoblast

Content: genes co-expressed with the factor in samples of this tissue

Co-expressed genes (300):
FGD1, JMJD8, TSC22D4, CYB5R3, MIDN, PCOLCE, MLLT1, PIGT, CALHM2, EEF1A1P14, ARPC1B, RASA4DP, TFE3, RTL8C, SCAMP2, HNRNPUL2-BSCL2, PRKCSH, CTSA, ARHGEF1, CH17-12M21.1, SDF4, RP11-1166P10.1, NPM1P22, TMEM256-PLSCR3, NUCB1,
BLOC1S3, LRFN4, ZNF213, DOT1L, CNN2P4, RP11-1223D19.2, DUSP7, CARM1, RERE, SYVN1, AKT1S1, ACTBP8, SELENON, RP11-627K11.1, MARVELD1, RP11-77K12.1, NPRL3, REXO1, ZNF865, PRR12, BRD4, TRPV4, SLC25A22, RIPOR1, MON1B,
CTD-2021A8.3, PLOD3, SETD1B, IQCJ-SCHIP1, RUSF1, RP11-404P21.8, ACTBP2, COL6A2, NAB2, HSP90AA2P, VAV2, ENTREP3, ZDHHC8, FAM86HP, GPSM1, WIZ, AC009065.1, RARG, TBX2, ANKRD11, ZBTB45, PKMP2, PRX, PSMC1P11, RP11-665C16.9,
TMEM250, CCDC97, PPP1R9B, MOB3A, AC019097.7, R3HDM4, SNAPC2, EMILIN1, ATN1, ACTG1P12, NFIC, CEP170B, LDHAP7, VPS37C, ZNF575, USP36, ATP13A1, MAP7D1, AP2A1, FAM86C1P, EPN1, FBXL12, MAN2B1, RP11-324J13.1, TAF6,
RP11-259P15.3, HNRNPKP2, HOXD9, FAM86JP, ZC3H4, MGRN1, ZNF777, RHOT2, TESK1, MED15, LMF2, RP11-385M4.3, FBRS, SCAF1, NDUFC2-KCTD14, PTPN18, RP4-792G4.3, DENND10P1, SLC61A1, FAM86FP, MMP24OS, MAP3K6, DAMA-236L13.20, SPRY4, FHIP2B,
FURIN, CD99, CAMKK2, PRAF2, MYD88, PIK3R2, RAI1, SUCLA2P1, ACTBP9, HNRNPA1P52, KIF7, MTND4P35, EEF1A1P19, GAPDHP63, TRNP1, EP400, EFEMP2, RP11-424C20.2, RPL10AP6, TSPY5P, VEGFC, MEF2D, RP11-193H5.2, TBL1X, PEPD,
CCDC74B, EEF1A1P29, GOT2P2, RTL8B, PIP5K1C, LGMNP1, HSPB1P2, EEF1A1P38, RCN3, EEF1A1P1, OXT, CBARP, ACTG1P21, ADRA1D, CLIP3, TPM3P8, MAP1S, IKBKG, RP11-831H9.11, CYCSP39, RAB7A, HSPA8P5, RPS4XP11, CCDC85A, MTND4P12,
GAPDHP67, TICAM1, POM121, SLC9A1, SETD1A, CSNK1G2, NUS1P1, CNN2P1, LA16C-3G11.7, USF2, ZBTB7A, RPL3P5, ACTG1P23, VASN, EEF1A1P12, PARP1P1, RP11-345J13.1, ZC3H7B, UBXN6, AC007919.18, GPAA1, ACTBP1, FTLP3, MTCO1P2, TUBB2BP1,
TMED10P2, TRIM8, CTDSP1, RP11-133K1.1, LIMK1, CTD-2054N24.1, TUBBP1, RP11-64K12.1, RP11-805F19.4, IFITM2, EHD2, KRT8P18, SAFB, PRR14, BIN3, RASA4B, ACTG1P19, RP11-439L8.2, LDHAP3, PPIL2, HOXD10, ARHGDIA, AC004985.12, RPS3AP50, SORBS3,
LMNA, ALG1L6P, DMRT2, MEMO1P3, RP11-18B16.1, RP11-302M6.4, DDOST, SNRPGP2, FRMD3, RP11-175E9.2, B4GALT2, RPL4P2, KYNUP1, ARHGAP1, STRN4, SIRT6, PTPN23, C2CD4B, GAS2L1, OS9, POLRMTP1, RPSAP63, RP11-333A23.2, IMPDH1, JSRP1,
RP11-274B21.3, GATAD2A, NOP56P1, ERF, ZNF598, RPL5P8, CLEC14A, RPS15P5, FAM234A, INF2, MALL, GAPDHP40, ZNF804A, SSTR1, ZC3H18, EEF1A1P4, TMEM252, SCARF2, PCNX3, AP3D1, GRINA, MT1B, AC098614.2, SAMD4B, IRX2-DT,
SP2, BCL9L, DLL4, HCFC1, CD276, HSPA8P8, TUBAP2, SLC17A9, YBX1P6, PSG5, ID1, CPXCR1, HMGB1P42, BET1L, CCDC92, LRRC38, ARHGEF40, PARP4P2, AC002310.11, FTH1P23, FAAP100, NCK2, ITGB1P1, RP11-64K7.1, EEF1A1P10
